Organism: Homo sapiens
Source: Harmonizome dataset PFOCR Pathway Figure Associations 2024
Set type: pathway
Association: protein-pathway associations extracted from figures in published literature
Measurement: association by literature curation

Genes (12):
- CYP19A1 (cytochrome P450 family 19 subfamily A member 1)
- DBI (diazepam binding inhibitor, acyl-CoA binding protein)
- DCN (decorin)
- DPP4 (dipeptidyl peptidase 4)
- FOXO1 (forkhead box O1)
- IGF2R (insulin like growth factor 2 receptor)
- LTF (lactotransferrin)
- MTOR (mechanistic target of rapamycin kinase)
- PAPPA (pappalysin 1)
- PLAT (plasminogen activator, tissue type)
- PLAU (plasminogen activator, urokinase)
- PLG (plasminogen)

Set: PMC3119055__F5
Gene Expression Profiling of Preovulatory Follicle in the Buffalo Cow: Effects of Increased IGF-I Concentration on Periovulatory Events (Pathway Figure Optical Character Recognition, )
Study: PMC3119055
Link: https://pfocr.wikipathways.org/figures/PMC3119055__F5.html
